Organism: Homo sapiens
Source: DIANA-TarBase v9

Targets supported by HITS-CLIP (108):
LRP2, SLMAP, EGLN1, SLC4A1AP, TJP1, JKAMP, EIF2AK1, PURA, NCAM1, ITCH, TNFSF10, BRI3BP, ZFY, ENSG00000283228, MYB, ERBIN, RPS6KA5, ARAP3, DCPH1, NFIL3, SORL1, RAB22A, GNAS, SBNO1, CREB1,
GRIA1, GRIA4, HNRNPR, WWP1, TMEM263, ZDHHC9, FEM1C, APPL1, SAMD8, UHMK1, DOCK7, LPGAT1, LMBRD1, CPSF3, NUDT4, ENSG00000286231, ZBTB10, WNK1, ATRNL1, WASL, GALNT17, GLG1, MICU3, AKAP6, CNTN4,
DDHD1, ARID2, GAPDH, PSMD6, PALS2, TARBP1, PRKAR2B, ULK2, FAT4, PURB, CLIC4, VPS13C, CDC23, FAM13C, B3GALNT2, PSMD7, DDX3Y, MEF2A, MDM2, MAP3K5, HS3ST5, LRP1, AMIGO1, SAMHD1, GARS1,
ENSG00000287856, CREBBP, FUBP1, GTF2A1, FMNL2, EIF4A2, HEATR5B, ANK2, MTARC1, MRE11, MARCHF6, TRPM7, RRAGD, BTD, STEAP4, TIAL1, WASHC4, RCOR3, SASH1, SLC2A12, MYL6B, MAP1B, PKM, PCDH7, DHX29,
WDR7, PCGF3, PSD3, TMEM170B, CCPG1, ANKRD10, ITPR2, LMLN

Targets supported by HITS-CLIP, PAR-CLIP (1):
ASAP2

Targets supported by Microarrays (1):
- MGMT (O-6-methylguanine-DNA methyltransferase)

Targets supported by PAR-CLIP (50):
ALCAM ANXA2 BHLHE41 C2orf69 C5orf46 CALM1 CALM3 CBX3 CCDC43 CLTC CRAT DCUN1D3 EIF3J EXOSC3 GAS2L1 GRPEL2 HERC4 INO80 KLF3 KPNB1 LCP1 LMNB1 MARCKSL1 MED13L NCSTN
PAQR5 PDE12 PLAG1 PPP2CB PRELID1 PRPF19 PRRC2C QKI RAB11FIP5 RBM14 RPF1 RPS8 SEC24B SETD1B SLC7A1 SMS SOX4 SPTSSA SRSF5 TMEM138 TRA2B TRIB1 TRIM28 UBE2K UBE2W

microRNA: hsa-miR-338-5p
